Organism: Homo sapiens
Source: Harmonizome dataset DisGeNET Gene-Disease Associations
Set type: disease
Association: gene-disease associations curated from genetic association studies
Measurement: genetic association by data aggregation from genome-wide association and other genetic association studies

Genes (55):
- BTBD8 (BTB domain containing 8)
- CBLL2 (Cbl proto-oncogene like 2)
- CCL11 (C-C motif chemokine ligand 11)
- CCL2 (C-C motif chemokine ligand 2)
- CCL5 (C-C motif chemokine ligand 5)
- CD19 (CD19 molecule)
- CPA1 (carboxypeptidase A1)
- CRP (C-reactive protein)
- CXCL10 (C-X-C motif chemokine ligand 10)
- FAS (Fas cell surface death receptor)
- GZMB (granzyme B)
- HLA-A (major histocompatibility complex, class I, A)
- HLA-DRB1 (major histocompatibility complex, class II, DR beta 1)
- IFNA1 (interferon alpha 1)
- IFNA13 (interferon alpha 13)
- IFNAR1 (interferon alpha and beta receptor subunit 1)
- IFNAR2 (interferon alpha and beta receptor subunit 2)
- IFNB1 (interferon beta 1)
- IFNG (interferon gamma)
- IKBKE (inhibitor of nuclear factor kappa B kinase subunit epsilon)
- IL10 (interleukin 10)
- IL2RA (interleukin 2 receptor subunit alpha)
- IL6 (interleukin 6)
- IRF3 (interferon regulatory factor 3)
- IRF7 (interferon regulatory factor 7)
- ISG20 (interferon stimulated exonuclease gene 20)
- ISYNA1 (inositol-3-phosphate synthase 1)
- LAMP1 (lysosome associated membrane protein 1)
- LAMP3 (lysosome associated membrane protein 3)
- LSAMP (limbic system associated membrane protein)
- MBTPS1 (membrane bound transcription factor peptidase, site 1)
- MUL1 (mitochondrial E3 ubiquitin protein ligase 1)
- MYH2 (myosin heavy chain 2)
- PAX5 (paired box 5)
- PDCD1 (programmed cell death 1)
- PLAAT4 (phospholipase A and acyltransferase 4)
- PRKN (parkin RBR E3 ubiquitin protein ligase)
- RAB5A (RAB5A, member RAS oncogene family)
- RBM45 (RNA binding motif protein 45)
- SAA1 (serum amyloid A1)
- SAA2 (serum amyloid A2)
- SELP (selectin P)
- SLC27A4 (solute carrier family 27 member 4)
- SNRNP70 (small nuclear ribonucleoprotein U1 subunit 70)
- SNX11 (sorting nexin 11)
- SOAT1 (sterol O-acyltransferase 1)
- STAT1 (signal transducer and activator of transcription 1)
- STAT2 (signal transducer and activator of transcription 2)
- SYNGR2 (synaptogyrin 2)
- TBK1 (TANK binding kinase 1)
- TLR3 (toll like receptor 3)
- TLR4 (toll like receptor 4)
- TNF (tumor necrosis factor)
- TRIM25 (tripartite motif containing 25)
- UGCG (UDP-glucose ceramide glucosyltransferase)

Gene list: Severe Fever With Thrombocytopenia Syndrome
Link: https://www.disgenet.org/browser/0/1/0/C4284413
